# resminostat

Organism: Homo sapiens
Source: Probes & Drugs

Targets (4):
- HDAC6 (histone deacetylase 6): inhibitor; biochemical pActivity 7.14; cellular pActivity 7.14
- HDAC8 (histone deacetylase 8): inhibitor; biochemical pActivity 6.06
- HDAC3 (histone deacetylase 3): inhibitor; biochemical pActivity 7.3
- HDAC1 (histone deacetylase 1): inhibitor; biochemical pActivity 7.37; cellular pActivity 6.72
